Organism: Homo sapiens
Source: Enrichr library Cancer Cell Line Encyclopedia
Set type: genes highly expressed in a cancer cell line relative to other lines
Resource: https://portals.broadinstitute.org/ccle/home

Genes (382):
FNIP2, UBAC1, MAL, CLEC4C, SELPLG, LOC100130992, LINC01963, ST8SIA4, SOCS1, MAML2, TEX14, CASQ1, APOL1, PRELID1, RGS9, SIGLECL1, LRRTM2, TRAV30, CCDC136, MYBPC2, PCAT19, ANO3, ALOX5AP, BRD9, CYP21A2,
GVINP1, RGS14, LAG3, IL13, LOC283070, FGGY, TRAV26-2, IL2RA, IGKC, UBD, OR3A1, NR5A2, TMEM71, CBLN3, TNIP3, TNF, ENTPD1, AUH, SP140, TECPR2, CLC, OPCML, LOC100128590, LST1, CFAP57,
RYBP, DRC9, RIC1, CYSLTR2, LOC100506974, KLF11, SNX11, DEPP1, PPM1L, NSD1, PCBP3, C20orf204, HECW2, EBI3, IL3RA, IL9, PRSS30P, CIITA, THEMIS, LOC100129716, SCN11A, TRERF1, HLA-DQB1, JAK3, TRAJ41,
MXD3, RNF34, AKR1C4, LOC339894, LOC100507283, LSP1, LINC02145, ALPK3, C3orf18, LOC285972, FAM90A1, LOC731424, ADAM22, ENO3, CMAHP, LEFTY2, RLN1, LINC00515, DNAJC5B, TNFRSF8, KIRREL2, CYP27C1, CDC37L1, RYR2, APOL4,
ACHE, HLA-DQA1, NLRP1, PGLYRP3, FHAD1, MAPK9, SPAG5-AS1, TNFSF14, KCNA3, CD274, ZPBP, TRIM7, MGC45800, CLIC2, CMTM6, STX11, H6PD, HCG22, WDR48, TMOD1, PTGER3, RCAN2, FARS2, COL9A2, TDRD9,
PSTPIP1, OTOF, SLC45A1, GPR183, STRIP2, IL1R2, LORICRIN, NUDT9P1, IKZF4, YPEL5, GPR132, MIR155HG, CDC27, LOC100506059, LOC100507403, IL10RA, KCNC4, ITPR1, AHCYL1, USP13, TMEM239, AK3, UCP3, HLF, TDO2,
CCL17, MIAT, IL2RB, TBX21, REPS2, ENTREP2, AEBP2, CBX7, MYCBPAP, CYP19A1, PUM3, UBE2Z, C1orf21, CCR8, SAMD14, ZP2, TNFRSF11A, FBXO32, ULBP1, PPP2R2B, CISH, FCER2, BRINP2, PDCD1LG2, STAT5B,
CD74, NOTCH4, MIIP, CX3CL1, CYB5R4, KATNIP, FAM219A, KLRA1P, RORC, RFPL1S, WHRN, KIAA1328, CTNS, SLC2A9, NCALD, SPEF2, WDFY4, SEC16B, CAMK1D, OLAH, HLA-DOA, CYLD, GADD45G, MYO3B, PIK3R5,
RHOXF1, LOC100289187, SEMA4D, LOC338817, ADORA3, OR3A2, TNFSF12, CYP4Z1, TSPOAP1, PCNX1, RFX3, LINC00184, SLC13A4, GPR158, LOC154872, B3GLCT, ADGRE1, MSC, ZDHHC14, SLC13A5, IGSF3, AHCYL2, CCR7, ABCD2, CES4A,
LOC100128909, CCDC150, KIF25, TSPAN18, C20orf141, PLGRKT, HEMK1, HOXB9, SCML4, SLC35F3, IFNL2, CD247, TPTE2P6, LOC285286, LOC339788, TRAV34, DENND4A, FAM161B, LOC100506229, ZNF169, COL6A5, LOC100505500, IL18R1, DNAJC18, ODAPH,
LOC126536, LINC00158, MB21D2, ZNF488, JAM2, FOXN3, RNASE11, ZC3H12D, CCL22, LOC100130275, CLEC4D, AKAP6, EPHA10, KLHL32, PTP4A3, GRM7, ARID5A, ARPP19, SH2D1A, RNF19A, MAK, LOC284561, ETV6, PGR, HAVCR2,
C1orf162, TRAC, LOC100288152, MFN2, CD2, ADRB1, EPHB1, SPMAP2, CD86, PRF1, TAS2R10, CASKIN1, ADHFE1, PPID, ZBTB32, IRF5, MCF2L2, TNFRSF25, C22orf46P, SPIB, HLA-DPB1, CCL19, IL21R, OSM, ITGAX,
KIF5A, SMARCA2, LTB, PCNT, ACTN3, LOC100049716, DCLK2, TEX15, LTA, IL26, NAIF1, CLNK, HCG26, CACNA1C, RALGAPA2, ITGB1BP1, CLEC16A, ABCA13, OR3A3, FLJ33065, LOC100131733, CLDN14, LOC100507525, TNFRSF9, HLA-DQB2,
CFI, DCAKD, C21orf91-OT1, SPATA6L, IL4I1, LOC100506274, BEND5, BATF3, C1RL-AS1, DMC1, ORMDL3, PMCH, ZNF346, NLGN4Y, RHEBL1, LOC728537, TTLL6, SLAMF1, RCL1, TBX19, CCDC125, ETV7, ILRUN, PTPRN2, ADGB,
ATP8B4, PPCDC, LOC100505609, CA9, MIOX, LOC100134229, SLC9A9, PLPP6, NMT1, MAP3K20-AS1, TBC1D22B, FRG2C, CAMKMT, TIAM2, IGF1, COL15A1, ITGAM, CD80, JSRP1, TBX22, RASGRP1, LINC00574, CAPN6, TRIM9, MTF1,
CCR4, JAK2, TRAF1, TUBA3C, RAB24, LINC00488, ZDHHC18

Gene list: HDLM2 HAEMATOPOIETIC AND LYMPHOID TISSUE
